ZNF695 (zinc finger protein 695)
Homo sapiens, ChEA3, ARCHS4 co-expression library

Content: the 300 genes whose expression follows the factor's most closely across public RNA-seq samples

Co-expressed genes (300):
HELLS, H2AZ1, MAD2L1, NUCB1, HMGB1, GINS2, TLE5, MMS22L, PCLAF, MINK1, RAN, SUMO2, GINS1, ERVMER34-1, SRP9, UBE2T, PPP1R9B, GMNN, MRPL42, RAB5C, LSM5, ATXN7L3, EEF1E1, SGO1, EIF4E,
ZFP42, NANOG, AASS, ILF2, CKS1B, SNRPD1, TMEM259, RAD51AP1, SRSF3, LRP10, TERF1, CENPK, ISY1-RAB43, LSM3, ANXA6, FBRS, DNAJC5, CHPF2, CIC, GRINA, PSMA3, GNAI2, ZNF738, NASP, KNOP1,
SDF4, STAT6, SNRPF, CCDC138, MTF2, SUN2, LAMP1, OIP5, SNRPE, HAUS1, NFE2L1, SINHCAF, CHMP4B, PSMB5, GNB2, TLN1, DNM2, VRK1, PLEKHM2, SBF1, MVP, CXADR, PNPLA6, MOGS, DNA2,
ANXA11, SSBP1, INPPL1, TAOK2, CBX5, MORF4L1, PAICS, NAE1, EHBP1L1, MAP7D1, WDTC1, PPP1R12C, PSMA4, SNRPG, PRKACA, CAPNS1, SH3BP5L, ANAPC2, SLIRP, PPP6R1, PRIM1, CENPN, GNB1, TMEM97, MYH9,
RAPGEF1, PSMA2, DNAJB2, LSM12, UPF1, SKA1, KLF13, SRSF6, EXOSC8, BARD1, CHEK1, OGFR, CKS2, LASP1, MSN, WDHD1, CNIH4, ACADVL, APH1A, SZRD1, RAB35, SBNO2, TRIM59, HMGN3, MAGOHB,
ATAD5, LENG8, POLR3G, ZBTB7B, SNRNP70, MSH2, PRKCSH, LDHB, MCM10, ZNF286A, RAB1B, SUMO1, ZBTB4, RRP15, KHNYN, NR6A1, ESCO2, HMGB3, ELOVL6, XRCC2, ZNF519, PKN1, BAG6, ARHGEF2, MND1,
SUV39H2, PLXNB2, ZNF93, TGOLN2, SSB, RO60, NAA15, MRPL13, BTBD2, SKA2, CDC42BPB, MGAT4B, MIS18A, ARHGDIA, AKT1, COA1, CCDC169, SUGT1, GRK2, PPP1R18, HDAC2, PBX2, FLII, WDR1, FANCL,
ACAT2, CTDNEP1, CENPB, HSPE1, ZGRF1, ADD1, CHD3, SEPTIN9, CLCN7, ABHD17A, SKA3, MAPKAPK2, MLLT6, CAMTA2, TGFBR2, HLA-A, TIGD1, CSNK1G2, TFE3, FKBP3, ZMIZ2, NPM1, SEC61A1, HACD3, RANBP17,
TBC1D9B, NXNL2, UBE2V2, RNASEH2A, SKI, CSE1L, ATP6V0C, NUP37, G2E3, PITPNM1, SLC38A10, ZNF865, TNIP1, DTL, BLM, CLPTM1, ZNF43, BNIP3P17, BIRC5, GLB1L3, PIP5K1C, ZNF826P, ARAP1, TNFRSF1A, SARNP,
USP44, PARPBP, KIF15, RXRA, RFC4, ZFAND3, DPY30, AUNIP, NELFB, MAPK1IP1L, POLE2, ENY2, RPP30, FDFT1, PBXIP1, ZNF195, XRCC5, KLHL23, CDK1, ENAH, ZC3H7B, DCAF13, L1TD1, EML3, TRIM8,
FGF13, CENPU, MEF2D, PRDX3, CSK, PFDN4, GGCT, MPRIP, MYO9B, DDIAS, PACS1, EXOSC3, MAPK8IP3, TMSB15A, TCERG1, CLSTN1, NUSAP1, CENPM, BLTP2, SRSF10, CCNB2, CAPN1, GANAB, REXO1, EFHD2,
CMSS1, VSIG10, FURIN, TSPAN6, SIRPA, FOSL2, MGAT1, ABR, KDM5C, MRPL39, SF1, OGDH, P4HB, ARHGEF18, BRCA2, RFC3, PRRC2A, U2AF2, TIMP2, ABHD12B, NOP9, NUP35, ORC1, MRPS18C, STMN1
